4-Hydroxytamoxifen
Homo sapiens, DSigDB

Evidence: ChEMBL activity

Targets (5):
- ESR1 (estrogen receptor 1)
- KDM4A (lysine demethylase 4A): Potency 56234.1 nM
- PLD1 (phospholipase D1)
- NPSR1 (neuropeptide S receptor 1): Potency 10000.0 nM
- BAZ2B (bromodomain adjacent to zinc finger domain 2B): Potency 44668.4 nM
